GO term: negative regulation of osteoclast development
Species: Rattus norvegicus
Database: Gene Ontology annotations
Description: Any process that stops, prevents or reduces the frequency, rate or extent of osteoclast development.
Identifier: GO:2001205
Synonyms: negative regulation of osteoclast cell development
Parent terms: is a negative regulation of osteoclast differentiation; is a regulation of osteoclast development
Regulates: negatively regulates osteoclast development
Aspect: biological process
Evidence codes: IEA electronic annotation; ISO sequence orthology

Genes annotated directly (4):
- Fbxw7 (F-box and WD repeat domain containing 7): involved in, IEA; ISO
- Fbn1 (fibrillin 1): involved in, IEA; ISO
- Cldn18 (claudin 18): acts upstream of or within, ISO
- Tjp2 (tight junction protein 2): acts upstream of or within, ISO
